Set: Lymph_node (part 2 of 5)
Species: Homo sapiens
Database: Enrichr library Jensen TISSUES
Set type: genes or proteins expressed in a tissue or cell type
Resource: http://tissues.jensenlab.org/

Genes, continued:
MTPAP, FER, TESK1, VPS25, CSGALNACT1, SETD4, ACVRL1, RFXAP, VAMP3, SLC51B, BOLA2, GLG1, SLFN12, C9J9V8, ZNF845, MRPL12, SNX8, VAT1L, UBE2N, NPY5R, ABCG1, PILRA, CPNE1, HACE1, GPR21,
TSPAN4, SBNO1, MYDGF, RSPH10B, NSMCE4A, DRC5, SF1, ANKRD29, UNC5CL, IZUMO4, LYSMD4, TMEM184B, POTEF, NHP2, POU6F1, MAP2K1, SCD5, ZNF681, NUDT21, NUSAP1, MMRN1, VSIG4, FDX1, PDHB, MIEF1,
PRKRIP1, DNAJB9, MAN1A1, ANKDD1B, PARVG, NPEPPS, ECRG4, STAT4, CLHC1, GRPEL1, STX11, HDLBP, IL2, SLITRK1, PRKCE, NLRP6, LRRC69, AKR1C1, CDIN1, TMEM203, HTR6, S100A10, KIAA0586, LDLRAD3, RASA1,
TBC1D25, PKP2, STK40, TSEN34, NANP, SCAP, GPR180, ETV4, RPS6KA5, AMMECR1, CCDC69, IFI35, TNFAIP8, CCNP, GRN, ARL13B, TESMIN, DHRS9, IP6K2, DNAJB2, ENTPD4, HIGD1B, MAF, C1GALT1C1, TMEM102,
WDR5, CSMD3, CALML4, CREG1, GCSH, PARP14, SLC30A7, MAP3K6, NUTF2, EIF1AX, ZFHX4, SESTD1, TRIML2, POLR3GL, AFF2, PIK3C2A, TMED9, FAM120A2P, BCL6B, POFUT4, GBE1, ZNF571, UCK1, TRIM42, RABAC1,
BTG3, NAA50, CT47A2, ZBTB7B, GOLGA1, GOLIM4, NBR1, EVL, MOB3C, PTCH2, CTDNEP1, FANCI, SRARP, PRF1, ANXA1, RBM12, EFNA4, PRPS1, TGIF1, HK1, SPOCK2, FAIM, SLC4A11, RAI1, CATSPERG,
SRSF11, N4BP1, LRRC63, SEMA4G, ZNF582, ZNF680, CRADD, L3MBTL2, TRIM51, TUBB6, HNRNPK, COPS2, MRPL36, VPS9D1, SYNGR1, KCNC4, CDC25C, PMVK, STX1A, LGALS2, SCAF4, HIF1AN, MT-ND3, OR2K2, SUGT1,
LNX1, UBE2E3, TMEM63C, TATDN3, ZNF18, C5, XRRA1, INA, H2AC6, NRAS, RPS6KC1, CCL18, TCEA3, IFT38, ZBED10P, PSME4, ADAT1, CD2AP, CSNK1D, SMAD1, CELSR1, TSR3, DELE1, KANK3, GPBP1L1,
SLC2A7, RNF113B, DPH1, PROM1, LGALSL, PPP4R1L, CLPSL2, SMOC2, KHNYN, PRIMPOL, RAPGEF5, CAB39L, SACS, GABRR2, STPG4, LIAT1, ANKRD49, PGAP1, TRUB2, SIX2, SUV39H1, CAB39, GABRA2, SCRIB, ZNF768,
BIRC2, P3H1, MTF1, MYO1H, FCER1G, RFPL4A, ZDHHC18, APOBEC3C, BCL2L13, AFG1L, CKS2, SLC27A3, WNT16, ACTL6A, ATP1B3, ZBP1, ZNF266, PARP9, FOXN1, ERF, CISD3, CDKN2D, CT47B1, FOXD4L4, PAPOLG,
MOGAT3, LRRC39, MARCHF1, TSSK4, PRELID1, TBC1D13, NFIX, ACOD1, PILRB, GNA11, NNMT, RAB4B, RNF2, SERPINA7, MS4A4E, C18orf63, RALGDS, RPS4Y1, CALHM5, POLR2C, HEXA, BLACE, ZBED5, SCNN1A, SLC25A30,
MMP2, CHRNB2, IL5RA, CSF3, HERPUD2, CFAP58, NLRX1, CYP39A1, RAPGEF1, FHIT, WDCP, KYAT1, PPM1L, REEP6, PRICKLE1, NCDN, CBR4, HSF2, SIM1, PNPLA5, LFNG, ADH5, RAB5C, XPO4, SRSF7,
CAMK1G, NFS1, RBFA, ZNF157, RHOA, CES4A, TLR4, ITPRID1, DSTN, MSC, TYSND1, EME1, SIAE, F8VRJ9, GATAD2B, WNT5A, UNC5C, PSMB5, PCSK5, SGPP2, PRDX6, SV2A, PNRC2, ZNF417, CDA,
PPP1R14D, BHLHE23, C9orf163, ALDH7A1, PIGM, PZP, RAD52, NCSTN, SLC43A2, ACTRT3, APP, ASTE1, TTLL2, CACNA2D3, LOC400891, TMC2, GDE1, SFI1, ABCD4, PIPOX, UBC, KYNU, BET1L, RCBTB1, SKIL,
RAD51AP2, THBS3, AWAT1, RETREG1, TELO2, ZCWPW2, HDC, DEFB121, DUSP7, TSPAN16, NMNAT1, FBXL20, EIF2AK4, AREL1, ZNF496, MED19, MEIS2, KIR3DX1, MAPK8IP3, PLA2G4D, MED26, LRRC55, SLC31A2, MRPS12, KIFC2,
CYP24A1, FOXD4L3, STON2, SPP1, SLC7A4, SMAP1, CP, GRIK2, MAP4K5, UPF3B, TMEM108, B4GALT6, STAM, DNAJC27, SSX3, REC114, TBC1D2, ILF2, CYP2A13, GFER, TSKS, SERINC5, FANCF, DISP2, WDR25,
ZNF599, KDF1, RCC1, SLC16A14, PUS3, ZFYVE16, PPFIA4, MTX2, FYN, NOTCH1, AIDA, CDC42EP3, RPS7, ZNF428, MLF1, BTN3A1, GPR155, TMEM258, RPL26, MYL5, MSTO1, RPL18A, LDLRAP1, CERT1, C14orf39,
NCKAP5, HSD11B1, PCOLCE, PPP1R16B, NOTUM, MALT1, SCN3A, AOPEP, APOL3, YRDC, NDUFB5, DDX42, RGL3, CCDC107, L2HGDH, FNDC1, GCNT2, NAA15, IL17RD, IRF7, SHC1, AJAP1, TRIM22, ZNF512B, C2orf81,
PIGV, CBFB, CLDND1, B3GLCT, CCDC167, NALCN, DECR1, UTRN, EGLN1, ECM2, UNC13B, DORIP1, KCNJ2, CNP, ZSWIM5, TNRC6A, ST6GALNAC6, AMBRA1, GRAMD1A, STRA6, NFYC, ARID4B, COLEC12, RAB5IF, ALDH5A1,
DUSP28, THEMIS2, CTH, NR2C2, TM2D2, LONP1, RARRES1, FJX1, CHRNA4, FABP6, PCOLCE2, TGFB1, EMC6, ANLN, RAB3IP, BCR, TTC27, BZW1, EPCIP-AS1, RAP1A, SH3BP5L, EYA3, ACACA, RUMY2, BTN3A2,
TLCD5, PHTF2, RPSA2, YES1, NXPH3, CIT, PABIR1, NKD1, RIT1, RBMXL3, PTPN4, KCNF1, KIF18A, GRM5, CNKSR3, ZNF562, ATG16L2, GDNF, ADAMTS1, EMSY, MPP1, PGLS, FCRL4, SRBD1, CFAP263,
FBXL13, FXYD2, FETUB, ALDH2, ASAP1, COX14, RMP64, LMNTD1, CDKN2A, CXCL13, CASP8, MRPL9, BAG2, ANKRD50, HBA1, KIAA1586, CFAP97, MXRA8, MED8, HSPB1, SYNE3, STRADB, A2M, DDX1, CHST12,
DHX8, SGCZ, LMOD1, CHIT1, FOS, MVP, RPLP0, PPP1R37, AADAC, SLC35B4, OR1S2, PPP1R3F, BNC2, SORD, MAST1, DDA1, ARL6IP5, EEF1AKMT1, MID2, ZNF658, FES, OR1S1, TRPM8, PTPRM, GNAI2,
RNASE1, SLF2, SART1, VEZF1, DCAF15, NEUROG2, ARL6IP4, TRIM16L, DNPEP, VEGFA, CASD1, CDK12, KRT76, CXXC5, TRPC5, SNX20, PDP1, MAP3K12, TMEM115, TMOD1, CMTR2, SNAP47, TTLL11, SERPING1, MIXL1,
CATSPER2, KRTAP21-3, VSIG8, ETNK1, SGPP1, TEFM, ABCD1, CD300A, CLDN15, RABGGTB, AP1B1, PSD, S100A4, MAP1B, ZMAT1, SEMA3A, PRMT6, MED16, LUM, BCAM, SLC75A1, LUC7L3, CASKIN1, BYSL, ATXN2L,
LIMK1, TUBGCP5, TSEN54, ATN1, FRS2, AP3M1, GPAA1, CEBPZ, AGMAT, ALG2, HMGN3, BEST4, HYAL4, CCDC90B, IRF2, POLD1, ST18, BCLAF1, H7C1X1, GTPBP4, GTSF1L, NECTIN3, ALPK1, FLNA, ECE2,
TYW5, OTOP2, DIPK2A, RNF24, APEH, RSPO2, S100A5, HADHA, DOP1A, B5MCZ7, IMMP2L, CDK5RAP3, COA7, KLF4, SSBP2, DYNLL2, TIA1, MFGE8, PDE1A, SDC2, TP53BP1, VWF, CTSC, MIPOL1, IKZF4,
ABHD13, C15orf62, NATD1, ADPRS, LSAMP, CPA4, VEZT, FAM13C, TREM2, SPSB1, DAW1, SLCO6A1, SPTY2D1, HYLS1, CYB5R3, PLEKHB2, ANXA2R, NUDCD2, LIMS1, ALKBH3, GRK2, MROH2A, MRC2, B3GNT3, EPOR,
PCYT2, NPPC, CABIN1, E9PJI5, GUCA1B, PARL, TEPSIN, WHRN, TCTN2, PGPEP1, TMEM67, SH2D4A, OBSCN, IFT172, YDJC, ARSH, RUSC2, CCDC80, MED24, HINT2, NCOR2, TRIM44, DOLPP1, MDH1, NPIPA1,
L3MBTL1, STAMBPL1, JADE3, TPRN, RPS19, PTS, PRADC1, DPM3, WAC, CCP110, TAF11, FANCA, GLYCTK, CACNA2D4, INHA, CFP, CD44, XPOT, ACTB, ALKBH7, MTG1, PLPP3, GPATCH8, SIAH2, IGFBP4,
BBS4, ZNF410, EVA1C, LIG3, CARHSP1, RNF32-DT, NPVF, GPM6B, WNT3A, MFN1, RNPS1, QRFP, CACFD1, B9D2, SPC25, ALG1, WRN, ITIH3, ZNF800, POTEI, SFXN1, DRC12, SGO2, IL1RAPL2, ABCC5,
GPHN, PPME1, ZSCAN5A, DNAJA1, ZNF208, MNS1, HSP90AA1, ASB9, ANGEL1, H2AC21, COL1A1, PAM16, PLAT, DNAJC24, CEBPD, INCENP, RNF152, PRRC2C, LRCH4, LILRB5, UACA, ATXN2, PROCA1, MEOX1, ARL14,
COLQ, MLKL, SH3GL1, NAA30, RAB23, CSDC2, SLC16A4, CNBD1, DCAF11, SH3BGRL3, PDE3B, LIPK, TIGD7, GRP, HESX1, MAMDC2, C9orf85, IFIT1B, GOLGA8K, ZBTB1, GDPD2, TGM5, ZNF438, SLC39A6, CMBL,
CCDC71, MTX3, SLC25A12, TENM1, MT1E, PKP4, HMGCS1, TMEM45A, HDHD3, UBE3A, MORF4L2, FAM177B, MCEMP1, SIRT5, DEFB133, ITM2C, DHTKD1, CRYAB, ACTA2, SPARC, ESYT1, BARHL2, TGFBR3, TTLL5, GDF6,
AGO3, ANKRD34A, CSNK2A1, CLXN, SLC2A10, SLC9B1, SIM2, CLEC2A, MTMR10, LMCD1, ZNF256, EAPP, LAMTOR4, PPP1R16A, M1AP, ZNF554, MAP2, KCNJ8, DHPS, MYOC, CDC37, CASK, LEF1, DMWD, POLE2,
CWH43, KLRK1, FRRS1, UTP25, POLRMT, TRPC4AP, G0S2, CIAO2A, GSTM4, PLPPR4, SHISA3, TTC32, NANOS1, SNRNP200, DDI2, MAT2B, TECR, IL13RA1, EIF3B, ZNF470, TM4SF18, QSOX1, ZMPSTE24, TESK2, ANKHD1,
ISL2, RNF166, TBC1D22A, TMEM18, REEP5, SNX5, RASSF9, EMC2, KLK9, AURKA, ALDOA, STK11IP, TSLIG3A, TIMM17B, MYO5B, LOC100132247, RNASE7, GLE1, MTHFR, CLIP2, SLFN11, UFSP2, MAOA, SYMPK, ZNF277,
SPINT2, TTC1, KCNA2, APBB3, ITGAX, KLHL5, PET117, OCM, COX7A2, KLHL40, MBOAT1, EXO1, ACVR1, DHRSX, C1orf122, TMEM183A, STX18, KMT5A, CYSTM1, RAMP3, MYF5, MTFMT, CREM, ANKAR, RBMS1,
CDHR4, ACAD11, TBL1XR1, NRP1, CRBN, SYT4, NAP1L1, GZMM, GINS1, SORCS1, PTCH1, BCAS3, NCKIPSD, APBB2, PSME1, MACO1, BPGM, HIP1, PPP2R3C, ARHGAP18, NSUN6, SUGCT, RAPGEF2, THSD7B, ECT2,
PRP4K, OXR1, COPS4, POLE, TAB1, GTF3C3, HIC1, OCIAD2, FCGR3B, DTYMK, FAM13B, TOMM7, HDAC8, PSPH, NANOS2, NR1H3, KLK1, WDR90, RNF19B, CCDC170, FAM9A, HLF, DAPK3, IARS2, TNKS2,
SOX17, A1CF, SYNGR3, CCT6A, REV3L, PABIR3, ZNF177, CACNB2, ARHGAP35, IL3RA, PABPC4, ADRA2C, SLC25A35, VWA5B1, PPM1J, CHAF1A, LRRC75B, MAZ, IKZF2, ZNF264, SPIN3, BRD8, TMSB10, C20orf96, MIMS1,
ANKRD18B, NADSYN1, ADAT2, CBX5, TNS3, CEBPB, BPHL, ATOH8, ADAM17, FKBP3, BCAS4, MYPOP, KANK1, BPIFB3, MTRF1, ZNF484, CRCP, TMEM273, GARS1, ACAT1, SOX12, A-575C2, TBC1D9B, ZNF512, NIP7,
DCC, ZNF691, RGS13, BBS1, CRYBG1, ZNF85, LOC101059935, COMMD2, RABIF, CYLD, MRPS23, GNAZ, ZFPM2, TRDMT1, MLST8, RBM6, DDX19A, RNF126, SRRM3, BRD2, KLK5, TPX2, C12orf42, N4BP2, ADORA3,
DEFA1B, SH3GL2, TRMT13, RTL3, RERE, TUBB2A, GEMIN6, KCNMA1, ZDHHC21, COL16A1, SLC25A11, ARHGAP44, EVX2, CTSB, ALDH1A3, MCM3AP, SUMO2, FHIP2B, CDHR1, CNOT7, POTEE, SPNS3, IMP4, CBLN3, RIPPLY3,
NT5C3A, DGUOK, UHMK1, GMPS, TXNDC16, SLC41A3, RAB12, MORN4, GALP, EPB41L5, SZRD1, WDR46, CTNS, TTBK1, RSPO1, SERPINA3, ISCA1, PGP, RASGRP3, H2BC5, IL7, DDT, ZNF600, ARHGAP12, Q86VG7,
ZZEF1, KCNQ5, LGALS3, ZNF540, DCAF8L1, NTN4, HLA-C, CADPS2, GPD2, ALDH9A1, SEC13, COPB1, DNAJC12, VGLL4, KLHL18, AKT2, RPS5, MPHOSPH6, KHDRBS3, TMEM256, PGBD3, HKDC1, SUSD4, ASB3, PSAP,
FRAT2, ADA2, SHROOM2, ARFGAP2, NUP155, ANKRD28, JRKL, IP6K1, TMEM88, DPEP1, ZNF569, WASHC2A, HCFC1R1, RAB32, UQCRC1, BCAN, COPS6, RCHY1, FBXO7, CPQ, NUCKS1, DHRS4, CIZ1, ATP5F1D, RPS27A,
LRRC59, RNF41, ZNF738, ARHGAP31, GNB2, GALNT5, CDK13, MSANTD2, STEAP2, ITGB2, FAAP100, HLTF, PIGX, C22orf15, BACE1, TXNDC12, RNF13, SSR4, GBP1, LAMP5, FKBP5, KCTD17, PTK6, SYNGR4, BTBD10,
PTAR1, DDX6, CENPO, KLF14, ADIPOR2, SEC16A, CEP126, SIN3A, SLC27A2, BAZ2A, TET1, TSPAN8, DNAL1, OSBPL3, CST7, RGS18, INPP5B, RNF11, PPIF, SDR9C7, ZIK1, ERLIN1, CFAP43, MTCH2, TMEM51-AS2,
EED, NT5DC4, SLC71A1, GPSM1, LINC02693, HMGB1, HLA-DRB1, GNB1, SMN1, CNTN1, CERS4, C3orf36, DBNDD2, ZNF101, ZFP1, MAPK6, CCER1, ANKS1A, AP1G1, PIGH, FAM78A, INPP5D, CDAN1, CCDC86, APBA1,
ZNF471, ATP6V0D1, IL6ST, NLRP2, ZNF575, STOML2, BOLA1, MPND, IL22RA2, MT-ATP6, PTPRT, PLAC8, SSU72, PTER, TMEM69, PRPSAP2, SNX16, ZNF692, SRP72, NHSL2, RESP18, SRSF3, OTULIN, DHH, FCHSD2,
ZNF248, SIAH1, SLC66A2, EEF2K, KCNC3, BLOC1S6, PPP1R1C, FCRL3, TMEM202, PLPPR3, PXDN, C1orf220, MEGF11, TANC2, MYOM2, LIMK2, COL9A2, RPS6KA3, PCNX1, GPR174, IFTAP, STAC3, BIN3, TMEM140, ZKSCAN5,
FKBP1C, VPREB3, CCDC18, HNRNPF, RNPC3, CWF19L2, PTPRD, DCPH1, SELENOK, POTEJ, FOXJ2, KIAA1549, FCGR1A, SGF29, OLFML1, ELOVL2, TCAIM, SAFB, GPR101, MAPK1IP1L, TEAD3, EMILIN3, AP2B1, COXFA4L3, PEX19,
CD200R1, UQCRB, TGIF2LY, RBL2, CIB3, MRFAP1, DSP, FYCO1, RAB3IL1, POLR2A, DNM2, OPALIN, FLAD1, TUT7, HTR1D, NUDCD1, EPS8L1, P2RY12, LDLR, TCF12, CCDC61, MINAR2, MFSD12, CNIH1, CLIC2,
MKRN2, ANGPT1, HSDL1, RAB5B, RMDN1, ECPAS, PCDHB11, RGS12, CCDC136, PTPRE, ADAMTS10, DDX52, NME9, TOMM70, PDE1B, ANGPTL6, FCN1, DUSP26, ZKSCAN8, FAM171B, ICA1L, CLEC2B, ZBTB20, CORO1A, NBPF12,
ATP5F1B, SEPHS1, EHBP1, PPEF1, COL11A2, FOCAD, WDR33, C1orf216, PDGFA, DECR2, PABIR2, MELTF, FAT1, KCTD1, ALDH3A1, C17orf75, ARMCX5, INTS1, YTHDC2, MSX2, NUCB1, MT-ND2, ZNF607, MRM2, LBR,
GRIN2C, RBM4B, ANTXR1, POLR1C, SCARA3, RPUSD2, KPNB1, MYH7B, PCBP2, ESRP2, HLCS, FBXO22, DGCR6L, PPAT, CBX7, TTLL9, SETD1B, PLPP5, MEF2D, FOXD4, SLC44A1, MRPL34, ZSWIM6, PTPN12, PSME2,
CORO1C, EPS8, BICD1, OSBPL1A, PRDM10, ZNF506, TMED2, GSTK1, EDEM3, TOMM34, C1QTNF1, YBEY, CCDC185, COX11, KDM6B, TMEM130, ABCA13, PCCA, KRT5, TOP1, AP4S1, ARHGAP30, WDR72, TOPBP1, GABPB1,
SINHCAF, C9JYP6, CCDC181, ZNF572, FLACC1, IKBKB, SPNS2, ANXA2, TSPYL1, ZNF440, TTC17, UQCC6, NDUFS6, CIITA, ZNF493, CCDC191, PIP4P2, MTO1, TLE3, MBTPS2, CMKLR1, TRPC1, CAMK2A, ORC5, ACSL3,
TXNDC17, PAQR8, FASN, MRPL3, NOD2, BTF3L4, PPP1R14A, PLCH1, SLC28A1, NDUFA9, RHOB, CYTL1, PCDHB15, TMEM163, ZNF365, CCDC74A, HNRNPA0, ITGB1BP1, RAB40B, SLC15A3, ZNF532, PAK1, SECISBP2, IK, ARL16,
RNF175, LTBP2, AKT3, PML, BRI3, ATOSA, SLC22A9, SKAP1, EMX1, UBE2Z, JPH3, DUSP22, PTBP1, TYRP1, CDKL1, ZNF844, WTAP, HMG20B, RAB4BP, KAT6B, KITLG, PIP4K2B, CYBC1, ODC1, PLS3,
MT1M, PTCD3, ANAPC16, NDRG1, TBC1D15, RICTOR, GEM, SEM1, PTPRA, FTCD, FARS2, EMP2, PPP5C, MTARC1, MFSD6, TPST1, CIP2A, MAML2, IFIT2, ARGLU1, CD46, NOP16, ABHD10, IDO1, MTMR8,
DEFB118, H2BC1, RIF1, SF3B4, CD5, IFI27L2, NDUFA13, THOC2, VTI1A, YWHAB, NUDT18, KREMEN2, NKD2, HAUS4, CD27, SHLD2, FMO1, SSX2, MAP3K3, ADRB2, TDRD3, PEX11A, TGDS, HSPA6, RAB13,
INAVA, TEX22, EIF1AY, SOCS5, BCL10, ACTA1, REM1, GLIS2, SMOC1, RGS11, CANT1, POLH, PLA2G2A, CCNI, PTPN1, RASA2, MKX, LSM11, IGF2BP2, NTRK3, SNRNP70, VAV1, GARIN1B, ZNF671, TNFRSF9,
NXF1, TFAP2B, MVD, DDX43, MFSD8, ATAD2B, NKX3-2, SPINK5, CD320, MYRIP, SNRPA, WSCD2, FPR1, MZT2A, PPID, CEP44, SUZ12, DGKE, MAPK1, FUCA1, METTL3, CPSF2, CDYL2, PCDH12, UQCC4,
ZBED11, TTPAL, DMKN, USP30, CHMP7, VCL, SMG1, NFE2L2, KCNS2, CLEC2D, RBAK, GPR161, INTS9, ZSCAN30, LIPI, POLR3K, SCML1, ACP6, DDIAS, ZFR, STXBP3, IQGAP1, RPP30, EMB, SARS2,
FKBP4, SEMA4A, LYPLA2, ZDHHC20, TMEM190, AQP3, DHRS13, ZC2HC1C, PPM1F, ZSWIM2, CFAP20, SLC1A4, PDCD6IP, AP5Z1, BCAP29, SAXO4, ZNF217, HINT3, GBF1, PCDH11X, CHP1, COLGALT2, SLC41A2, ZNF594, SCARF2,
DCLK1, NOS2, SKP2, TCN1, TMC7, TTLL13, ABCA5, KRT40, PCDHGC4, GUCD1, CHST11, FIG4, UQCC1, LIMCH1, IDH3G, REEP3, MDGA1, TRIM27, CXCL8, RNF4, PBX4, NLRP10, CITED2, LMF1, PTMS,
PCMTD2, FCGR2A, WDR17, PIK3CB, TAC1, DEPTOR, PLEKHA8, SCARB1, POM121L2, ARL2BP, LAMTOR1, VTI1B, DNAJC5B, TRAF1, EP300, ZNF573, CXorf65, DTD2, NPTXR, SLC49A4, SEL1L, PCNP, FAM169A, MYO19, GAPDH,
CLEC4F, FOXQ1, DAD1, SORCS2, PTF1A, KRT15, TCL1A, HEMK2, PTGES, TFCP2, LOC100508383, IGSF9, PMAIP1, H2AC8, MED23, COPG1, C7, OR51E1, STARD7, KANSL1, NEMF, MAPKAPK3, NDUFA12, FADS3, TEDC2,
CYP51A1, FUOM, NDUFS3, ATL1, TMEM132A, NENF, KRT23, PKM, FECH, STEAP1B, ERAL1, GRB14, FBXO6, ZNF222, RAC2, GIPC1, INCA1, CDC73, LARP4B, SLC25A52, CLIP1, DAPK1, ISM1, ADAM29, SPHK1,
BACE2, KIF15, NDST1, GNL2, LYRM1, ATXN3L, ARHGEF9, DCAF10, RCSD1, LTV1, LIN7C, PPARA, LVRN, PHACTR1, UHRF2, ELSPBP1, CHEK2, NAGA, ARK2N, UBE2D3, PC, PHF7, NPC2, KCTD6, SHISA6,
NDUFAF2, CD200, BMP1, ACVR1C, PIAS1, BATF, PPP2R3B, TPH2, FASTKD1, CFAP251, PRPF40A, PDLIM3, NR3C2, PLXNB2, FAM227B, PROSER3, AMDHD1, NHERF1, CTLA4, RTN1, NHLRC2, TBC1D3H, DEF8, CDH17, RPS15,
ZNF57, FAM229B, RSAD2, RABL6, PSTK, NAA40, USP21, RAPH1, TSPAN12, RBM25, RPP21, HAX1, PCK2, MSL2, STX6, ARMH3, MTERF4, STYX, ZNF462, CCT3, SPATA16, XK, GABPB2, PPP3CC, REL,
TJP3, TMEM200A, H2AC1, CHCHD1, NOC3L, UTP20, YAF2, DDN, HDGF, UQCC3, TNFRSF19, LSM7, RHEX, IRX6, LIN54, LRRC75A, CRIP1, ANKRD11, ORMDL2, HSPE1, TMEM129, TIMELESS, GPRC5A, KIF11, SACK1D,
SUCLG1, DNAAF9, TASL, TMEM201, LAMC1, PPFIBP1, RANBP10, MMP7, SPIDR, KLK10, TOMM22, ZMYND15, HOXA9, DRC9, SIX6, NDUFA2, TECRL, ILKAP, LEPROT, DBP, ZNG1A, SLITRK2, MAD1L1, LETM1, CCR7,
NOL8, TRIM8, CEL, HTR4, ZFC3H1, MYO1C, SPEF1, GFOD2, SPMIP4, PCDHB16, ZNF254, GCK, CAMKK2, UBE2Q1, ZNF654, GDF10, ZMYND19, MOGS, CYRIA, ABCA3, ARL2, NCF2, ZNF546, LETMD1, TARBP1,
CAGE1, H2AC17, CLNK, CD164, TRIM66, BNIP2, ZNF653, TWSG1, TSPO, GJB6, NOMO2, SLC11A2, FERD3L, DENND1B, EMC8, CACNA1S, BRWD3, TAS1R1, UBOX5, NR4A2, KCNE5, ARFGAP1, PAPSS1, ST6GALNAC1, PLD1,
CEBPG, TGM2, DAP3, SH3TC1, RAB11FIP1, SMIM15, RPL38, RPGRIP1, FGFR1, GAPT, PDE4A, ATE1, ADNP2, TRAPPC14, MPHOSPH8, SNX15, TOMM40L, MCRIP1, PDZRN3, TRMT61B, LINC01599, SERPINC1, ADCK2, SV2C, VPS51,
ESRRA, ZBTB48, AIMP2, B9D1, TRPM6, POGK, SLC46A3, MYOCD, ZNF772, LRRC41, CDCA8, C11orf52, IKZF3, GAS2, CATSPERT, CDH3, ZMYM3, RDH11, GTPBP1, EFCAB12, DDX24, FGD3, EIF3G, NLRP12, NCALD,
SPART, PYCR3, ELFN2, ERG, ZC3H13, STEAP3, CCSER2, RHOH, EXTL1, GGCT, SCARF1, KIF16B, GTF2IRD1, TMEM60, SLC25A4, CARS2, PRRT3, TSPAN33, NPR1, MTIF2, KICS2, EDRF1, CDPF1, ARHGAP32, UXT,
UBALD1, CCDC87, SMNDC1, PHF6, ABL1, GPN1, NIPA2, IL1B, NF2, ARSD, GABARAPL2, SS18L2, RIPK2, SKA2, MCAM, TENT4B, CCDC148, GYS1, SLC25A37, PLEKHG1, EFHD1, ESF1, IER5, CST11, EXOC6B,
SERHL2, CCM2L, ANAPC11, NLK, DRAM1, NSD2, PBXIP1, MIDN, GNPDA2, AKAP9, IL23A, SYNGR2, RSRP1, SLC22A3, LURAP1L, POLR2J3, FMR1, NXNL2, CLEC3B, CH25H, DRD2, REV1, GSX1, GATB, C12orf60,
PSMA6, COL7A1, ITGB5, RRAGC, CYB561D2, SERF1A, CHERP, MLLT6, AGRN, BCL2, NDUFV1, QRFPR, PEPD, OR10G3, CPEB4, TAF6L, PLD6, MAPK8IP2, OTUD6B, ZYG11A, DDX53, LIN52, CSNK2B, TMEM214, TANGO2,
BRCA2, FSCB, ACTR3C, ADGRG7, TNKS, TMEM150C, PLA2G6, MCM8, NOM1, MSR1, TEX13B, CBX4, OPN3, SIMC1, CTNNA1, TMT1A, ZNF529, SSBP3, SLC13A4, DCLK3, KCNH8, UQCRFS1, BPTF, CEBPE, ENTPD2,
COMMD10, WEE1, EXOC4, FKRP, SEC16B, ETS2, FAM153B, DAPP1, WDR74, RBM12B, SCRN2, TCEA1, PRORP, MPC2, PLAAT3, SF3B1, MAP2K7, VDAC2, SWSAP1, ASTN2, CNOT11, LHX9, TEAD2, BCL2L2, GJD3,
SLC6A9, NAGK, CCND3, NUDCD3, NSL1, RASEF, CBLL1, SLITRK4, TCN2, MED20, GOSR2, SERINC1, PIGS, UNC45B, FBXO31, VANGL1, CPSF7, LRRN2, LURAP1, HGSNAT, PIGC, PDGFB, TINF2, THAP5, GNAT2,
FEZ1, PERP, MTFR2, GPR146, XCR1, LIX1, ZNF280D, RIPOR3, AKIRIN2, EFHC1, CCDC12, ZNF747, GDI2, GMEB2, CELF6, ZNF165, SIRPD, EMC3, SNIP1, NINL, CMIP, MSRB1, OR10S1, RELCH, C6orf136,
OR5A2, LOC101060037, TDRD9, PPCDC, FBXW10B, RAB20, PRDM15, PEAR1, RBSN, CKAP4, CCNY, KRABD2, ZNF419, INSYN2B, RNF167, UCHL5, LYRM9, PVRIG, PTGER4, TNFRSF11A, SPATA9, DHX9, MKI67, OXA1L, LAMTOR2,
ARID5B, DNAJC28, SYTL2, CCR1, PSMA7, ABCC2, GRIN1, MBD3L1, RPL4, CUX2, CRIM1, SPAG17, SDR42E2, PDPK1, RAB33B, AKR1A1, PER3, PLAC9, SUGP1, ACAP1, TDRD12, BRSK1, HARBI1, MFF, AAR2,
RTRAF, BPIFB6, SHANK1, SLC25A23, IL12RB2, SURF6, CYP4V2, RAB2B, ERI3, PRELID3B, MRE11, LASP1, SQLE, SPICE1, ZNF618, PIK3AP1, GINM1, VHL, STK4, RECQL5, TFG, BCL7A, NSUN3, GH2, KCNE3,
PSMG2, CENPV, MTRFR, ZNF317, TSPYL4, CYC1, DYNC2I1, MEPE, SPPL2A, SYT2, BAZ1B, AMACR, MRPL2, ADSS2, TRIP12, SBNO2, SEPTIN4, NOTCH3, NTS, COL9A3, E7ENX8, POTEB, WASF2, CHEK1, CCR3,
CHAF1B, ELOF1, STN1, ALK, TSGA10, IGSF6, KLC1, ATL3, HES1, BNIP3, TOMM20, UBE2Q2, PSRC1, CCKBR, AFMID, CIAO2B, PSME3IP1, SCAND3, FAU, MEAF6, PIM2, ARPC1A, CFI, FOXN2, GOLGA6A,
RP1-241P17, SHPK, IKBIP, ACY3, ZNF414, NGB, CLK1, TMEM109, RAB3D, NFIA, COPB2, C1R, PRKX, SNRPB2, NFIB, RFT1, TEDC1, IRF8, ZRANB2, GDF11, CCSER1, TRPC6, AP1M1, NUMB, PSPC1,
NIBAN2, SPMIP5, RPL37, COX6B1, TUBG1, SLC25A13, EXOC8, GTF3C1, ARRDC4, TIGD5, C12orf43, NKG7, KEL, STK25, NAT14, VPS50, ATP7A, MARCHF9, EDNRB, SELPLG, COL1A2, MICU2, MARK4, TOPAZ1, ZFP62,
CCDC14, ITGA5, BRD7, HCFC2, DNAJC10, AC092811, ZC3H11A, NDUFB9, ZNF346, CDC45, PRKAR2B, MRPL13, CEP83, XPR1, UGCG, CWF19L1, PPFIA2, POLR1B, TIPIN, MOCS1, LAMTOR5, CASP4, CMPK2, CLASRP, TIAL1,
CCR2, WDR45B, EFCAB9, ISG20, DSG1, HELQ, FAM135A, MDH2, POSTN, SDE2, CX3CR1, MEF2A, SLC8A3, ANXA5, SPDYC, SLC4A5, CCM2, SLC35G2, MCM3, ZNF16, RPS11, F5H5A5, ZNF268, RASA3, MXRA5,
NSDHL, TMBIM4, HARS2, COPS5, DUSP4, DZIP1, MBD6, PGD, SMPD3, SAAL1, ADAMTSL5, MRTFB, WDR86, CCDC144NL, SPAST, TIMP4, UBE2H, YAE1, PIH1D1, PXDNL, ALG14, GGA2, RSPH4A, TUBGCP6, FHL5,
SENP7, AXL, ABHD17A, SHC2, UMPS, CD1D, PRELP, HAGH, HDAC6, ICAM2, TRMT61A, TNNT3, ELAPOR1, CDC16, F8WER4, PLEKHS1, MAT1A, GOLGA8N, STK36, SSX4, DHCR24, ZAR1L, TAOK1, HDAC3, CLLU1-AS1,
HSD17B12, APEX1, TNIK, TMED4, CNBP, MAP1S, CCDC73, TP53I13, USPL1, SELL, ZNF620, CD40, POLA1, TFR2, TARS1, HADH, SFRP2, CHI3L2, ACTR10, ODF2L, DOK4, IGF2BP2-AS1, C5orf22, SLC16A2, CEP15,
CSNK2A2, ST8SIA2, B3GALT5-AS1, PTPN3, ACMSD, CLPX, GOLGA8Q, GARRE1, PROZ, RARB, NXPE3, ECHS1, CENATAC, NECTIN4, GSTM5, ICE1, MAP3K11, MPDU1, SNAPC5, RUFY3, CDC26, TXNDC9, NFIC, PAPOLA, PP2D1,
ACTR5, CYB5D1, BIK, CAV2, SEMA3F, CLIC4, FLT4, GADD45G, TOB2, CLEC1A, GGACT, UQCRC2, MOB1A, RNF212, PICALM, COL15A1, NCF1, ESR1, NIPSNAP2, CCL15-CCL14, MTNAP1, TMUB1, PTGR1, EIF2S3, FFAR3,
NUP210, ITGB7, ATRX, LOC728741, JADE1, FNDC3B, GCNT1, GSC2, CCDC157, EPSTI1, FBRSL1, MCRS1, GPS1, MCCC2, KLHL23, MCRIP2, ETV3, PDPN, SALL2, SLCO5A1, OIT3, FRG1BP, EMC4, SERTAD3, CPTP,
HIRIP3, LRRC2, DUSP2, TOP6BL, HTR1E, PON2, DEF6, IL6R, ANAPC7, ARF3, ULK2, IGSF5, CYTH1, EXOC3L2, EIF3CL, CCDC88A, RXYLT1, SGSM2, VMO1, CHORDC1, ZBTB38, BLOC1S2, TMEM167A, ABHD5, PKD1L1,
GTF2A1, C3orf62, RAB6A, PSMG4, IFT140, SREBF2, PSMD9, QNG1, GIMAP7, ZNF687, SMIM10, PITX1, COL21A1, AVPR2, GYG1, JPH1, MAMDC4, LOH12CR2, TIAM1, ADAM33, CSNK1G1, TDG, RNF208, IMPACT, IARS1,
MACC1, MYOD1, HRH4, CELA3A, KIAA1328, TAF1, RBM5, OR52K1, ZNF480, SLC3A2, C3AR1, TTL, CCDC106, CIRBP, GNLY, BRF2, AMER3, ZC3H12C, ARIH2, PCLAF, SIPA1, SAMD9L, PHLDA3, DPYSL5, TRIM5,
ATXN7, RIMS3, TRAF3, RLIG1, CERS5, RENBP, RPL15, KAAG1, HENMT1, SMG9, PLEKHA5, TMEM25, TGFBR1, ZNF394, ZCCHC7, DUOX1, ERCC5, GALNT14, WNT2, ARCN1, ETFRF1, ATP23, PPIL2, IL21, ABRA,
ZCCHC13, COLEC11, SH3PXD2A, RGS5, METTL6, TFF3, TTLL12, RSL1D1, AJUBA, SYT16, TIMMDC1, SNAPC2, RASSF8, LRFN1, STOML3, HIGD1A, PLCD3, RPL29, MAPRE1, RNF128, H6PD, CNOT2, NECAP2, METTL9, BTLA,
HS6ST1, DIS3, WDFY3, SAFB2, EIF3A, ZNF608, GPS2, USP50, MAP7D3, ZNF678, ALOX5AP, DCLRE1C, SLC4A1AP, SARS1, GPAT4, ARMCX3, RBM3, DIP2B, GCG, EXOC5, TET2, PITX3, GIGYF1, C8orf34, CFAP95,
TMEM185A, CCIN, FRMD5, ICMT, MND1, GLA, L3HYPDH, RLN2, LRGUK, CHID1, SNX29, GPT, ZNF154, WLS, LINC02915, MTDH, NEDD9, ARHGEF40, ADAR, UNC45A, C18orf54, POLR2G, PDXK, MAP4K4, C1orf105,
GREB1L, ARHGAP20, PMEL, RPS16, MYO18A, AZGP1, OSBP, CNNM3, ANKRD52, ANKLE1, OTOF, PLPP7, BASP1, ATIC, ATP1A3, TPMT, SNX13, COL5A2, TRIM14, MYADM, LOXL3, ZNF239, ZNF267, ZNF721, HNRNPU,
USP12, NXPE2, ACYP1, SNX3, EMILIN1, NEK3, SCAMP4, CDH4, RPL7, STAG2, LATS2, INTS6L, LCMT2, GOT1L1, NCLN, EEF1AKMT2, RBBP6, HBP1, BLVRB, ST8SIA6, DMXL1, UBE2V2, FLJ00104, NUP210L, GRIP1,
RHBDD1, SLIT2, KCNQ4, DMAC2, ATP8B2, GEMIN5, C5orf63, FMNL2, KIAA0319L, NEUROG3, EFEMP2, GAB1, Q8NAX6, PAIP2, HIP1R, MARCHF4, SLC35B1, HARS1, CDH1, KDM4A, FAM168B, LRP6, RIC8A, SYNJ2BP, USP44,
TMEM135, STK11, VSIG1, CEP85L, USP19, LLGL1, PGGT1B, NIPAL4, JSRP1, ZNF568, UBE2A, FNIP1, GMPR, YTHDF2, TNK1, RNF213, IFT70B, ZNF275, NAV3, PPP4R3B, PUF60, DDX54, NDUFC1, KCNJ5-AS1, BDP1,
CTDSPL, SNX17, UBL7, CD79B, FOSB, UTP18, ATP5MF, ZNF485, GTF2H5, POLR1D, PARPBP, SPRY3, NAE1, MAP3K8, ZNF700, RSPRY1, LPAR3, GTPBP10, PPP1CA, MIX23, ARID3A, TXLNB, CATSPERQ, HMGN4, NUPR1,
RASSF5, CSAD, ZNF638, DNAH7, PLBD2, TNNT2, ZNF623, A8MUH5, DICER1, G3BP2, WDR6, DLST, GUCY1A1, TOM1L1, TBC1D3B, MIF4GD, ILDR2, WDR76, LARP7, TBCCD1, GSTT1, C9J1J8, SLC12A7, AFF1, CTU2,
PHTF1, H2BC15, FAM180B, RPS6KL1, PARVB, INO80E, SEC63, POGLUT3, BCKDHB, CRTAC1, FAM117B, LRR1, BEX1, KYAT3, MMACHC, NAIF1, RERG, RMND5A, TLE2, RAB1A, SNAP29, MT2A, TSC1, ANTXR2, COX8A,
EXOSC9, MED21, LRWD1, VWC2, PPM1E, DENND2D, VAV2, NME7, HIPK2, SEC62, REG3G, LAYN, PGM1, SMC3, MRPL27, CUL3, WNK4, UBQLN1, CORO1B, CELSR3, ATM, C9JKK2, NOB1, SPG11, CACNG1,
TMEM8B, SOX5, TUBB3, NUDT15, SNX30, CSTF2T, GPC1, ENOSF1, HDAC5, ZNF500, NETO1, FAM53A, IL6, HPS5, SLC13A3, ANAPC10, FBXO34, POMP, TMEM101, PDCL2, PSMD6, ENSA, BCL3, ANAPC15, ZNF23
